microRNA set: BAZ2A
Species: Homo sapiens
Database: miEAA, miRTarBase mature

microRNAs (106):
- hsa-miR-4716-3p
- hsa-miR-5006-5p
- hsa-miR-424-5p
- hsa-miR-4653-5p
- hsa-miR-34b-5p
- hsa-miR-4634
- hsa-miR-193b-3p
- hsa-miR-6730-3p
- hsa-miR-3975
- hsa-miR-6511a-5p
- hsa-miR-34a-5p
- hsa-miR-7160-3p
- hsa-miR-2467-5p
- hsa-miR-181d-5p
- hsa-miR-27b-3p
- hsa-miR-548e-5p
- hsa-miR-425-5p
- hsa-miR-1538
- hsa-miR-4423-3p
- hsa-miR-6089
- hsa-miR-4755-3p
- hsa-miR-7113-5p
- hsa-miR-5008-5p
- hsa-miR-181b-5p
- hsa-miR-6783-5p
- hsa-miR-4802-3p
- hsa-miR-4691-3p
- hsa-miR-4783-3p
- hsa-miR-642a-3p
- hsa-miR-4745-3p
- hsa-miR-103a-3p
- hsa-miR-2682-5p
- hsa-miR-301a-5p
- hsa-miR-497-5p
- hsa-miR-6837-5p
- hsa-miR-4478
- hsa-miR-6798-5p
- hsa-let-7b-5p
- hsa-miR-877-3p
- hsa-miR-6828-5p
- hsa-miR-7162-3p
- hsa-miR-874-5p
- hsa-miR-3928-3p
- hsa-miR-4699-5p
- hsa-miR-642b-3p
- hsa-miR-6884-5p
- hsa-miR-6794-5p
- hsa-miR-6817-3p
- hsa-miR-6805-5p
- hsa-miR-93-5p
- hsa-miR-1911-3p
- hsa-miR-449c-5p
- hsa-miR-23a-3p
- hsa-miR-181c-5p
- hsa-miR-6873-3p
- hsa-miR-3157-5p
- hsa-miR-3188
- hsa-miR-3972
- hsa-let-7a-5p
- hsa-miR-4685-5p
- hsa-miR-8485
- hsa-miR-4304
- hsa-miR-198
- hsa-miR-6808-5p
- hsa-miR-671-5p
- hsa-miR-193a-3p
- hsa-miR-4722-5p
- hsa-miR-7110-3p
- hsa-miR-6893-5p
- hsa-miR-6838-5p
- hsa-miR-449a
- hsa-miR-625-5p
- hsa-miR-1202
- hsa-miR-4649-3p
- hsa-miR-107
- hsa-miR-3915
- hsa-miR-5680
- hsa-miR-16-5p
- hsa-miR-3144-3p
- hsa-miR-485-5p
- hsa-miR-6079
- hsa-miR-3929
- hsa-miR-4253
- hsa-miR-17-5p
- hsa-miR-195-5p
- hsa-miR-1910-3p
- hsa-miR-4669
- hsa-miR-3918
- hsa-miR-512-5p
- hsa-miR-449b-5p
- hsa-miR-146a-3p
- hsa-miR-301b-5p
- hsa-miR-3921
- hsa-miR-15a-5p
- hsa-miR-181a-5p
- hsa-miR-484
- hsa-miR-940
- hsa-miR-486-3p
- hsa-miR-451b
- hsa-miR-4668-5p
- hsa-miR-3148
- hsa-miR-34c-5p
- hsa-miR-328-3p
- hsa-miR-6753-5p
- hsa-miR-15b-5p
- hsa-miR-1180-3p
